Organism: Mus musculus
Source: miEAA, GO Annotations indirect mature

microRNAs (7):
- mmu-let-7b-5p
- mmu-miR-29a-3p
- mmu-miR-29b-3p
- mmu-miR-29c-3p
- mmu-miR-301b-3p
- mmu-miR-30e-5p
- mmu-miR-770-5p

microRNA set: attachment of GPI anchor to protein (GO:0016255)
